Organism: Homo sapiens
Source: ChEA3 tissue library, liver
Content: genes co-expressed with the factor in samples of this tissue

Co-expressed genes (300):
ZNF264 ZNF772 ZNF551 ZNF417 ZNF418 ZNF17 PCF11 UBN2 ZNF543 BLTP1 SP3 ZNF644 BRAF LNPEP ZNF197 ZNF254 GAB1 ATAD2B PIKFYVE SCAF8 KRIT1 DDX6 RICTOR SENP6 PKN2
ZNF606 MED23 CNOT4 DYRK1A BIRC6 USP34 VPS13A LRBA RIF1 ZZZ3 SMARCAD1 ZNF586 TBCK SNX13 MED13L UBR1 LATS1 ZNF134 ZNF594 VPS13B ZNF507 INTS2 BRWD1 SMC5 RANBP2
ALMS1 DMXL1 HFM1 ZNF678 WDR48 FRYL ZNF780B ELOCP19 AFF1 KIDINS220 CHD9 ZNF426 CLASP2 ZNF100 CEP192 ARID2 MPHOSPH9 RNF169 ZNF180 AFG2A MORC3 MTF2 SF3B1 TTC21B ZSCAN12
RC3H1 ZNF708 CEP97 TRIM33 MED13 KMT2C TRIP12 INO80D NSD1 ZNF460 ERBIN ATF7IP WDFY3 ZNF808 HIPK1 ZNF260 FNIP1 DICER1 ZNF8 CNOT1 ZNF256 IREB2 EPC2 USP37 KANSL1
PTAR1 ATM ZNF84 KDM5A ZNF621 USP9X MGA KDM3B PHC3 ZNF234 SYDE2 ZNF850 SPG11 RANBP17 SHPRH OGA ANKRD17 TNKS ZNF451 SETD2 CENPC PCNX4 ZNF510 ZNF625 PPIP5K2
RAPGEF6 ZDHHC17 CEP120 EPS15 ZNF730 FRS2 NIPBL MKLN1 RP11-75A9.3 GDAP2 ZNF43 RBM12B POFUT3 TFDP2 GSTCD MATR3 DCP2 ZKSCAN8 MIB1 SIKE1 FER AQR ZNF548 LCOR ZNF175
IKZF2 USP33 TAS2R30 XPO4 MTX3 PRR14L ZFYVE16 GIGYF2 STAG2 MTREX BTRC PCM1 SMCHD1 STRN APC RSBN1 CEP57L1 RELCH TRAPPC11 MBD5 MCPH1 CSRNP3 NUP153 PPP4R3B ZNF445
VPS13C TNRC6B HSPD1P11 ZNF724 TMEM168 PUM2 CCP110 TAS2R64P RAPGEF2 CARNMT1 RP11-1070B7.3 MDN1 ZNF736 UBR3 PANK3 SMAD2 PDS5A BRIP1 BACH1 ZNF225 SENP5 POMK NPAT REV3L APPBP2
CUL3 NCBP1 ZSCAN23 USP24 XRN1 ZNF701 ICE2 BDP1 EPG5 ZNF440 TAS2R13 BRWD3 PHF3 RP11-631M21.7 ZNF737 MARCHF7 ZNF530 ZMYM4 CEP295 GK5 MMS22L ZGRF1 ZNF721 TET3 PPP6R3
NEDD1 NEK1 TASOR ZNF518B ZNF207 TMEM245 NSD3 LTN1 UTRN GNAQ ZNF37BP ATP7A ZFP14 FBXW7 ANAPC1 ERCC6L2 REST DMTF1 ZNF431 SLC60A2 ZC3HAV1 UBXN7 PHIP LIN54 DDX20
HECTD4 LRIG2 ZNF253 TRIM59 GAPVD1 TAS2R50 RBM15 RLIM ZNF227 FBXO38 DNA2 DCAF16 ZDHHC21 ZBTB34 ATP11B DHX15 ZBTB39 ZNF844 LRRN3 MCM9 BICRAL SECISBP2L RASA1 AGO3 ATG14
RP11-366M4.11 ASXL2 NHLRC2 BAZ2B TOP2B KANSL1L ZMYM1 ERI2 YOD1 RGPD8 WAPL ZNF528 USP15 KIAA0232 ALS2 UBR5 BMPR1A AC005042.2 THUMPD1 S100PBP TBC1D32 UBR2 KNL1 CCDC14 MBTD1

Transcription factor: ZNF776 (zinc finger protein 776)
